Gene list: MP:0006012 dilated endolymphatic duct
Species: Mus musculus
Database: Enrichr library MGI Mammalian Phenotype 2017
Set type: genes associated with a phenotype

Genes (9):
- Efnb2 (ephrin B2)
- Pou3f4 (POU domain, class 3, transcription factor 4)
- Foxi1 (forkhead box I1)
- Pax2 (paired box 2)
- Lmx1a (LIM homeobox transcription factor 1 alpha)
- Zeb1 (zinc finger E-box binding homeobox 1)
- Atp6v0a4 (ATPase, H+ transporting, lysosomal V0 subunit A4)
- Tbx1 (T-box 1)
- Six1 (sine oculis-related homeobox 1)
